Organism: Sus scrofa
Source: Gene Ontology annotations
Aspect: biological process
Evidence codes: IEA electronic annotation

Genes annotated directly (2):
- FER (FER tyrosine kinase): involved in, IEA
- PECAM1 (platelet and endothelial cell adhesion molecule 1): involved in, IEA

GO term: diapedesis
The passage of a leukocyte between the tight junctions of endothelial cells lining blood vessels, typically the fourth and final step of cellular extravasation.
Identifier: GO:0050904
Parent terms: is a leukocyte migration; part of cellular extravasation
